Organism: Saccharomyces cerevisiae S288C
Source: Gene Ontology annotations
Aspect: biological process
Evidence codes: IBA biological aspect of ancestor; IGI genetic interaction; IMP mutant phenotype

Genes annotated directly (4):
- CMD1 (calmodulin): involved in, IMP PMID:1469052; IBA
- CNM67 (Cnm67p): involved in, IMP PMID:9571234
- HCM1 (Hcm1p): involved in, IGI with CMD1 PMID:9920414
- MLP2 (Mlp2p): involved in, IMP PMID:16027220

Further genes annotated to more specific terms (21):
- MPS3 (Mps3p)
- KAR1 (Kar1p)
- BUD14 (protein phosphatase regulator BUD14)
- CDC37 (Hsp90 co-chaperone CDC37)
- SPO1 (putative carboxylic ester hydrolase)
- POM152 (Pom152p)
- CIN8 (kinesin motor protein CIN8)
- POM34 (Pom34p)
- MPS1 (serine/threonine/tyrosine protein kinase MPS1)
- DSK2 (ubiquitin domain-containing protein DSK2)
- CDC31 (centrin)
- BBP1 (Bbp1p)
- SFI1 (Sfi1p)
- SPC29 (Spc29p)
- NBP1 (Nbp1p)
- ASE1 (Ase1p)
- KIP1 (Kip1p)
- NUD1 (Nud1p)
- NDC1 (Ndc1p)
- SPC42 (Spc42p)
- MPS2 (Mps2p)

GO term: spindle pole body organization
A process that is carried out at the cellular level which results in the assembly, arrangement of constituent parts, or disassembly of the spindle pole body (SPB). The SPB is the microtubule organizing center in fungi, and is functionally homologous to the animal cell centrosome.
Identifier: GO:0051300
Synonyms: SPB organization; spindle pole body organisation
Parent terms: is a cell cycle process; is a microtubule organizing center organization
Child terms with annotated genes: spindle pole body duplication (16); spindle pole body separation (4); mitotic spindle pole body organization (5)
